GO term: integrin alphav-beta1 complex
Species: Homo sapiens
Database: Gene Ontology annotations
Description: An integrin complex that comprises one alphav subunit and one beta1 subunit.
Identifier: GO:0034682
Synonyms: alphav-beta1 integrin complex
Parent terms: is a integrin complex
Aspect: cellular component
Evidence codes: IBA biological aspect of ancestor; IPI physical interaction

Genes annotated directly (2):
- ITGAV (integrin subunit alpha V): part of, IPI PMID:25398877; IBA
- ITGB1 (integrin subunit beta 1): part of, IPI PMID:25398877
